rhombomere 5 development
Danio rerio, Gene Ontology annotations

The process whose specific outcome is the progression of rhombomere 5 over time, from its formation to the mature structure. Rhombomeres are transverse segments of the developing rhombencephalon. Rhombomeres are lineage restricted, express different genes from one another, and adopt different developmental fates. Rhombomeres are numbered in anterior to posterior order.

Identifier: GO:0021571
Parent terms: is a rhombomere development
Child terms with annotated genes: rhombomere 5 morphogenesis (1)
Aspect: biological process
Evidence codes: IGI genetic interaction; IMP mutant phenotype

Genes annotated directly (4):
- fgf3 (fibroblast growth factor 3): acts upstream of or within, IGI with ZFIN:ZDB-MRPHLNO-050714-1, ZFIN:ZDB-MRPHLNO-050818-4 PMID:12835397
- mafba (MAF bZIP transcription factor Ba): acts upstream of or within, IMP PMID:29945667; IMP PMID:9012518
- fgf8a (fibroblast growth factor 8a): acts upstream of or within, IGI with ZFIN:ZDB-MRPHLNO-050714-1, ZFIN:ZDB-MRPHLNO-050818-4 PMID:12835397
- hnf1ba (HNF1 homeobox Ba): acts upstream of or within, IMP PMID:12835397; IMP PMID:29945667
